Organism: Homo sapiens
Source: Harmonizome dataset CCLE Cell Line Gene Mutation Profiles
Set type: cell line
Association: gene-cell line associations by mutation of gene in cell line
Measurement: gene mutation by hybrid capture sequencing

Genes (85):
ACACA ADAM17 ADAM28 ADCK1 AFF1 AKAP12 AKAP9 ALPK2 APBB1IP ARHGEF12 BIRC6 BMP2K BTRC CACNB2 CEP43 CHD1 CLTCL1 CSNK1G3 CXCL12 CYP24A1 DDX1 EDNRB EIF4E EPHA4 EPHA6
ETV1 FGFR1 FGFR3 FGFR4 FLI1 FN1 GCNT2 GRIA3 HIF1A HIP1 HORMAD1 ILK ITPR2 KAT6B LIF LIMK2 MAF MAML2 MAML3 MAP3K14 MAPK6 MAPKAPK3 MAPKBP1 MECOM MEF2A
MOK MSH3 MYLK NCAM1 NCOA3 NCOA4 NEK3 NOTCH2 NR1H2 PAX3 PDCD11 PDE4DIP PDGFRA PDK4 PER1 PIK3C2G PLK1 PRKDC RECQL4 RPS6KA5 RPS6KL1 SEPTIN9 SPEG STAT6 STK31
SYK TLK1 TNIK TP53 TP63 TPR TYRO3 VEGFC XPO4 ZNF608

Set: ISTMES2
disease: mesothelioma (Cell Line Ontology, CLO_0006973)
